# autosomal recessive spinocerebellar ataxia 12

Organism: Xenopus tropicalis
Source: Alliance of Genome Resources disease annotations
Evidence codes: IEA electronic annotation

An autosomal recessive cerebellar ataxia that is characterized by onset of generalized seizures in infancy, delayed psychomotor development with mental retardation, and cerebellar ataxia and that has material basis in homozygous mutation in the WWOX gene on chromosome 16q23.

Associated genes (1):
- wwox (WW domain containing oxidoreductase): implicated via orthology, IEA based on WWOX (Hsa), Wwox (Mmu)

Identifier: DOID:0080060
Synonyms: SCAR12; spinocerebellar ataxia with mental retardation and epilepsy
Parent terms: is a autosomal recessive cerebellar ataxia; is a intellectual disability; is a epilepsy
